Organism: Bos taurus
Source: Gene Ontology annotations
Aspect: cellular component
Evidence codes: IEA electronic annotation

Genes annotated directly (1):
- AP5Z1: part of, IEA

GO term: AP-5 adaptor complex
An AP-type membrane coat adaptor complex that in humans consists of beta5, zeta, mu5 and sigma5 subunits and is found associated with membranes in the endosomes; it is not clear whether AP-5 forms clathrin coats in vivo.
Identifier: GO:0044599
Synonyms: adaptor protein-5 adaptor complex
Parent terms: is a AP-type membrane coat adaptor complex
